# Epithelioid inflammatory myofibroblastic sarcoma

Organism: Homo sapiens
Source: Harmonizome dataset DISEASES Text-mining Gene-Disease Association Evidence Scores 2025
Set type: disease
Association: gene-disease associations from automated text-mining of biomedical literature
Measurement: association by text-mining

Genes (71):
RANBP2, RRBP1, ALK, TPM4, CLTC, SEC31A, PRRC2B, TPM3, ATIC, EML4, TNFRSF8, ROS1, DCTN1, OR52E5, MYOG, ANO1, NTRK3, CD34, ETV6, CALD1, KIT, PPFIBP1, CARS1, KIF5B, CARS2,
NPM1, CD99L2, STRN, CD99, SOX10, SMARCB1, EWSR1, MYOD1, RET, KLC1, NUTM1, SSX2, CALB2, PPFIBP2, C5orf58, NAB2, RANBP1, SSX4B, STAT6, SSX4, TNS1, TFE3, CCNB3, OR52L1, TFG,
LEUTX, TFCP2, PDGFRB, IGFBP5, MPRIP, ASPSCR1, HMBOX1, MUC4, CR1, TLE1, MDM2, CR2, WT1, SATB2, SMARCA4, ARF3, SSX2B, RAP2B, SSX1, MAP4, SEPTIN7
